Organism: Homo sapiens
Source: Enrichr library Rare Diseases AutoRIF Gene Lists
Set type: genes associated with a disease
Resource: https://amp.pharm.mssm.edu/geneshot/

Genes (105):
AFP, ALB, APC, APCS, ARG1, BAD, BAX, C2, C3, CA2, CAD, CASP3, CCL11, CCL17, CCL2, CCL3, CCL4, CCL5, CCN2, CCR5, CCS, CD14, CD19, CD1D, CD28,
CD4, CD40, CD44, CD68, CD69, CD80, CD86, CHAD, CRP, CXCL1, CXCL2, CXCR4, DAO, EGFR, F2, FAS, FOXP3, FST, GAL, GAN, GATA3, GLA, GPI, HDAC8, HP,
ICAM1, ICOS, IDS, IFNG, IL10, IL13, IL17C, IL18, IL4, IL5, ITCH, KIT, LGALS3, MAK, MARS1, MIF, MIP, MLN, MMP9, MSC, MSN, MYD88, NLRP3, NOS2, NTS,
PAH, PCNA, PERP, PGP, PIP, POLE, POR, PRX, PTGS2, REN, RHO, SMAD2, SMAD3, SMAD7, SMS, SRC, SRI, STAR, STAT3, STAT6, STH, TF, TG, TGFB1, TIMP1,
TLR2, TLR4, TNF, TPM3, VIP

Gene set: Schistosomiasis
